microRNA set: NONMMUG029767
Species: Mus musculus
Database: miEAA, NPInter mature

microRNAs (4):
mmu-miR-204-5p mmu-miR-329-3p mmu-miR-362-5p mmu-miR-615-3p
